# Blood group antigen abnormality

Organism: Homo sapiens
Source: Human Phenotype Ontology gene annotations

An abnormality of an erythrocyte cell surface molecule.

Genes with this phenotype in their diseases (2):
- A4GALT (alpha 1,4-galactosyltransferase (P1PK blood group)): NOR POLYAGGLUTINATION SYNDROME (OMIM:111400)
- B3GALNT1 (beta-1,3-N-acetylgalactosaminyltransferase 1 (Globoside blood group)): NOR POLYAGGLUTINATION SYNDROME (OMIM:111400)

Further genes annotated to more specific terms (1):
BCAM

Identifier: HP:0010970
Parent terms: is a Abnormal erythrocyte morphology
Child terms with annotated genes: Absence of Lutheran antigen on erythrocytes (1)
